Autosomal dominant hyper IgE syndrome
Homo sapiens, Enrichr library Rare Diseases GeneRIF ARCHS4 Predictions

Set type: genes associated with a disease
Resource: https://www.ncbi.nlm.nih.gov/gene/about-generif

Genes (200):
NAMPT PLEK NCF2 PTK2B BCL3 PRKCD ELF4 TNFRSF14 PPP1R18 FPR2 DTX3L PTPRE DOCK2 SLAMF1 TLR2 AC013264.1 PARP14 WAS PILRA TLR8 CCR1 ITGAX WIPF1 CYTH4 MYO9B
EVI2B DOCK8 OAS1 SAMD9 NADK ARHGAP25 PSD4 ACSL1 FMNL1 NIBAN1 ARRB2 IL6R CYTH1 CLEC4E SPI1 OSCAR TCIRG1 NLRC4 DENND3 CHST11 RIPOR2 SORL1 MCL1 GPR132 LSP1
ARAP1 TNFRSF1B NLRC5 SMAP2 FGR MX1 GPSM3 APOL6 AMPD3 AP5B1 STX11 LILRB1 AOAH RNF19B PIK3R5 DHX58 TRANK1 PLXNC1 CORO1A SIRPB1 P2RY13 SUSD6 NPL RUNX3 RHOG
HLA-B MYO1G ACTR3 MXD1 CCDC88B HLA-E STAT6 RPS6KA1 SIGLEC5 NFAM1 TRIM25 SLC15A3 NBEAL2 ARHGAP30 NCF1B PTPRJ VAV1 CD4 CYBB RNF213 ARHGAP45 GMIP PIK3CD IL10RA ADAM8
KIAA0040 PTPRC LILRB3 LAPTM5 NOD2 ITGAM ADAR NINJ1 LYN MOB3A ALOX5 CD48 CFLAR TRAF1 EHD1 CSK MX2 TFEB LILRB2 ADGRE5 ADGRE2 APBB1IP TLR6 CTSS HELZ2
SLC12A6 VNN2 LCP2 PLCB2 NFKB2 AKNA EMILIN2 CLEC7A KLF13 SBNO2 C5AR1 MYO1F IL4R FCGR2B NCKAP1L TAP1 FCGR2C IRF5 MPEG1 TNFAIP8 RASSF2 PIK3AP1 LCP1 GBP2 LRRC25
CSF2RB ARHGAP27 BACH1 TRIM22 EPSTI1 RASSF5 NCF1 PTPN6 TNIP1 SSH2 HCK SIGLEC9 ADCY7 IL17RA NCF1C N4BP1 RNF149 IKZF1 PLEKHO2 OAS2 PTAFR THEMIS2 HLA-A APOBR SP110
NFKBIE TLR1 LITAF CR1 RELT ZNFX1 HCLS1 DDX60L LGALS9 NFKB1 MAN2B1 TNFAIP2 RELB IRF1 CD53 VASP HK3 CDC42SE1 CD40 AQP9 LILRA6 MNDA PLBD1 CD274 DOK3
